# positive regulation of hydrogen peroxide-mediated programmed cell death (GO:1901300)

Organism: Rattus norvegicus
Source: miEAA, GO Annotations mature

microRNAs (1):
- rno-miR-17-5p
